# resistance to chemicals: normal (5-fluorouracil)

Organism: Saccharomyces cerevisiae S288C
Source: Saccharomyces Genome Database phenotype annotations

Genes whose perturbation gives this phenotype (1):
- APN1 (DNA-(apurinic or apyrimidinic site) lyase APN1): null, classical genetics PMID:16407331

Parent terms: is a resistance to chemicals: normal
